COG6 (Homo sapiens): relations recorded in curated interaction databases

COG6 interacts with ABI1 (IntAct/BioGRID) [PMID 28514442, 33961781]; AMOTL1 (IntAct/BioGRID) [PMID 28514442, 33961781]; ARHGEF5 (IntAct/BioGRID) [PMID 27107012, 32296183]; ARSF (BioGRID) [PMID 33961781]; ATP6V1D (IntAct/BioGRID) [PMID 28514442, 33961781]; ATP7A (IntAct/BioGRID) [PMID 28514442, 33961781]; ATXN7 (IntAct/BioGRID) [PMID 21078624]; BAIAP2 (IntAct/BioGRID) [PMID 32296183]; BBLN (IntAct/BioGRID) [PMID 28514442, 33961781]; BCL10 (IntAct/BioGRID) [PMID 27107012, 32296183]; BICD2 (IntAct/BioGRID) [PMID 28514442, 33961781]; BLOC1S2 (IntAct/BioGRID) [PMID 28514442, 33961781]; BRK1 (BioGRID) [PMID 33961781]; BSG (BioGRID) [PMID 33961781]; C9orf78 (BioGRID) [PMID 35241646]; CCDC116 (IntAct/BioGRID) [PMID 32296183]; CCDC120 (IntAct/BioGRID) [PMID 32296183]; CCDC187 (BioGRID) [PMID 32296183]; CCDC22 (IntAct/BioGRID) [PMID 28514442, 33961781]; CCDC92 (IntAct/BioGRID) [PMID 27107012]; CCHCR1 (IntAct/BioGRID) [PMID 27107012, 28514442, 32296183, 33961781]; CD40 (BioGRID) [PMID 33961781]; CD68 (BioGRID) [PMID 26186194]; CENPF (IntAct/BioGRID) [PMID 28514442]; CENPQ (BioGRID) [PMID 33961781].
COG6 interacts with CFTR (IntAct/BioGRID) [PMID 26618866]; CMTM8 (BioGRID) [PMID 33961781]; CNN1 (IntAct/BioGRID) [PMID 27107012]; CNNM3 (IntAct/BioGRID) [PMID 32296183]; COG1 (IntAct/BioGRID/HPRD) [PMID 11980916, 22939629, 26344197, 28514442, 33961781, 35831314]; COG2 (IntAct/BioGRID/HPRD) [PMID 11980916, 22939629, 26344197, 28514442, 33961781, 35831314]; COG3 (IntAct/BioGRID/HPRD) [PMID 11929878, 11980916, 22939629, 26186194, 26344197, 28514442 and 2 more]; COG4 (IntAct/DIP/BioGRID/HPRD) [PMID 11980916, 19651599, 26344197, 28514442, 33961781, 35831314]; COG5 (IntAct/BioGRID/HPRD) [PMID 11980916, 22939629, 26344197, 28514442, 33961781, 35831314]; COG7 (IntAct/BioGRID/HPRD) [PMID 11980916, 22939629, 26344197, 28514442, 33961781, 35831314]; COG8 (IntAct/BioGRID/HPRD) [PMID 11980916, 22939629, 28514442, 33961781, 35831314]; COMMD8 (IntAct/BioGRID) [PMID 28514442, 33961781]; COMTD1 (BioGRID) [PMID 33961781]; CSRP2 (IntAct/BioGRID) [PMID 32296183]; CUL5 (IntAct/BioGRID) [PMID 32296183]; CYB5B (BioGRID) [PMID 33961781]; DOCK8 (IntAct/BioGRID) [PMID 32296183]; DTNA (IntAct/BioGRID) [PMID 28514442, 33961781]; DTNB (IntAct/BioGRID) [PMID 28514442, 32296183, 33961781]; DTNBP1 (IntAct/BioGRID) [PMID 26186194, 28514442, 33961781]; DUSP16 (BioGRID) [PMID 33961781]; EFNA4 (BioGRID) [PMID 33961781]; EGFR (BioGRID) [PMID 23956138]; ESR2 (IntAct) [PMID 25604459]; EXOC1 (IntAct/BioGRID) [PMID 28514442, 33961781].
COG6 interacts with EXOC5 (IntAct/BioGRID) [PMID 28514442, 33961781]; EXOC7 (IntAct/BioGRID) [PMID 28514442, 33961781]; FAM110A (IntAct/BioGRID) [PMID 32296183]; FAM234A (BioGRID) [PMID 33961781]; FAM90A1 (IntAct/BioGRID) [PMID 27107012, 32296183]; FANCG (IntAct/BioGRID) [PMID 27107012]; FCGRT (IntAct/BioGRID) [PMID 28514442, 33961781]; FMR1 (IntAct) [PMID 31413325]; FNDC11 (IntAct/BioGRID) [PMID 32296183]; FPR1 (BioGRID) [PMID 33961781]; GAS8 (IntAct/BioGRID) [PMID 32296183]; GCGR (BioGRID) [PMID 33961781]; GEM (IntAct/BioGRID) [PMID 32296183]; GOLGA2 (IntAct/BioGRID) [PMID 27107012]; GPR17 (BioGRID) [PMID 33961781]; GRAP2 (IntAct/BioGRID) [PMID 27107012]; HAUS1 (IntAct/BioGRID) [PMID 28514442, 33961781]; IFT57 (IntAct/BioGRID) [PMID 26186194, 28514442, 33961781]; IGFN1 (IntAct/BioGRID) [PMID 32296183]; ILVBL (BioGRID) [PMID 33961781]; JUN (IntAct) [PMID 25609649]; KANK2 (IntAct/BioGRID) [PMID 32296183]; KIF5A (IntAct/BioGRID) [PMID 28514442, 33961781]; KIF5B (IntAct/BioGRID) [PMID 28514442, 33961781]; KIF5C (IntAct/BioGRID) [PMID 28514442, 33961781].
COG6 interacts with KLC1 (IntAct/BioGRID) [PMID 28514442, 33961781]; KLC2 (IntAct/BioGRID) [PMID 28514442, 33961781]; KLC4 (IntAct/BioGRID) [PMID 28514442, 33961781]; LGALS14 (IntAct/BioGRID) [PMID 27107012]; LMO4 (IntAct/BioGRID) [PMID 32296183]; MCM7 (IntAct/BioGRID) [PMID 27107012]; MFAP1 (IntAct/BioGRID) [PMID 32296183]; MRI1 (IntAct/BioGRID) [PMID 32296183]; NAV1 (IntAct/BioGRID) [PMID 28514442, 33961781]; NCKAP1 (IntAct/BioGRID) [PMID 28514442]; NDUFA5 (IntAct/BioGRID) [PMID 27107012]; NEK6 (IntAct/BioGRID) [PMID 32296183]; NPTN (BioGRID) [PMID 33961781]; NPY2R (IntAct/BioGRID) [PMID 28514442, 33961781]; NTAQ1 (IntAct/BioGRID) [PMID 27107012, 32296183]; NUP58 (IntAct/BioGRID) [PMID 32296183]; NUP62 (BioGRID) [PMID 33961781]; NUP62CL (BioGRID) [PMID 33961781]; NUP88 (IntAct/BioGRID) [PMID 28514442, 33961781]; OAS1 (IntAct/BioGRID) [PMID 32296183]; OCIAD1 (BioGRID) [PMID 33961781]; ODAD1 (BioGRID) [PMID 33961781]; P2RY6 (IntAct/BioGRID) [PMID 30833792]; PARP16 (IntAct/BioGRID) [PMID 26186194, 28514442, 33961781]; PKD2 (IntAct/BioGRID) [PMID 28514442, 33961781].
COG6 interacts with PKN1 (IntAct/BioGRID) [PMID 28514442, 33961781]; PLEKHA2 (IntAct/BioGRID) [PMID 32296183]; POC1A (IntAct/BioGRID) [PMID 28514442, 33961781]; POC1B (IntAct/BioGRID) [PMID 28514442, 33961781]; POM121 (IntAct/BioGRID) [PMID 32296183]; POM121C (BioGRID) [PMID 32296183]; PPP1R18 (IntAct/BioGRID) [PMID 32296183]; PRKN (BioGRID) [PMID 35256949]; PROKR1 (BioGRID) [PMID 33961781]; PSMA1 (IntAct/BioGRID) [PMID 32296183]; PSMB1 (IntAct/BioGRID) [PMID 32296183]; PSMD14 (BioGRID) [PMID 30745168]; QARS1 (IntAct/BioGRID) [PMID 32296183]; RAB3IL1 (IntAct/BioGRID) [PMID 32296183]; RAB6B (IntAct/BioGRID) [PMID 27107012, 32296183]; RAB7A (BioGRID) [PMID 34432599]; RABEP2 (BioGRID) [PMID 33961781]; RNF20 (IntAct/BioGRID) [PMID 28514442, 33961781]; RNF40 (IntAct/BioGRID) [PMID 28514442, 33961781]; RSPH14 (IntAct/BioGRID) [PMID 32296183]; RTP5 (IntAct/BioGRID) [PMID 32296183]; RUNX1T1 (IntAct/BioGRID) [PMID 32296183]; SASS6 (IntAct/BioGRID) [PMID 28514442, 33961781]; SAXO4 (IntAct/BioGRID) [PMID 32296183]; SCN2B (IntAct/BioGRID) [PMID 26186194, 28514442].
COG6 interacts with SCNM1 (IntAct/BioGRID) [PMID 27107012, 32296183]; SMARCD1 (IntAct/BioGRID) [PMID 32296183]; SNAI1 (IntAct/BioGRID) [PMID 32296183]; SNAP29 (IntAct/BioGRID) [PMID 32296183, 33961781]; SNAPIN (IntAct/BioGRID) [PMID 28514442, 33961781]; SNRPB (IntAct/BioGRID) [PMID 32296183]; SNTB2 (IntAct/BioGRID) [PMID 28514442, 33961781]; SPAG5 (IntAct/BioGRID) [PMID 28514442, 33961781]; SPG21 (IntAct/BioGRID) [PMID 32296183]; STX12 (IntAct/BioGRID) [PMID 28514442]; STX6 (IntAct/BioGRID) [PMID 28514442, 33961781]; SYCE3 (IntAct/BioGRID) [PMID 28514442, 33961781]; SYCP2L (BioGRID) [PMID 32296183]; SYT17 (IntAct/BioGRID) [PMID 32296183]; TBC1D22B (IntAct/BioGRID) [PMID 32296183]; TBC1D2B (IntAct/BioGRID) [PMID 28514442, 33961781]; TMSB4X (IntAct/BioGRID) [PMID 32296183]; TRAF3IP1 (IntAct) [PMID 31413325]; TRAF6 (IntAct/BioGRID) [PMID 28514442, 33961781]; TRAPPC13 (IntAct/BioGRID) [PMID 26186194, 28514442, 33961781]; TRIM67 (BioGRID) [PMID 36215168]; TSC1 (IntAct/BioGRID) [PMID 21653829]; TSGA10 (IntAct/BioGRID) [PMID 32296183]; TSHZ3 (IntAct/BioGRID) [PMID 32296183]; TSNAX (IntAct/BioGRID) [PMID 32296183].
COG6 interacts with TTC7B (IntAct/BioGRID) [PMID 32296183]; UFSP1 (IntAct/BioGRID) [PMID 32296183]; UNC93B1 (IntAct/BioGRID) [PMID 30833792]; VPS54 (BioGRID) [PMID 33961781]; VSIG1 (IntAct/BioGRID) [PMID 28514442]; VSIG2 (IntAct/BioGRID) [PMID 26186194, 28514442, 33961781]; WASHC3 (IntAct/BioGRID) [PMID 28514442, 32296183]; WHAMMP3 (BioGRID) [PMID 33961781]; XPO5 (BioGRID) [PMID 35831314]; ZBTB16 (IntAct/BioGRID) [PMID 27107012, 32296183]; ZFC3H1 (IntAct/BioGRID) [PMID 32296183]; ZNF417 (IntAct/BioGRID) [PMID 32296183]; ZRANB1 (BioGRID) [PMID 35944360].
COG6 is in a complex with COG1 (IntAct/CORUM) [PMID 11980916, 14681455, 15047703, 16020545, 27066481, 31381138]; COG2 (IntAct/CORUM) [PMID 11980916, 14681455, 15047703, 16020545, 27066481, 31381138]; COG3 (IntAct/CORUM) [PMID 11980916, 14681455, 15047703, 16020545, 27066481, 31381138]; COG4 (IntAct/CORUM) [PMID 11980916, 14681455, 15047703, 16020545, 27066481, 31381138]; COG5 (IntAct/CORUM) [PMID 11980916, 14681455, 15047703, 16020545, 27066481, 31381138]; COG7 (IntAct/CORUM) [PMID 11980916, 14681455, 15047703, 16020545, 27066481, 31381138]; COG8 (IntAct/CORUM) [PMID 11980916, 14681455, 15047703, 16020545, 27066481, 31381138].